Organism: Drosophila melanogaster
Source: Gene Ontology annotations
Aspect: molecular function
Evidence codes: IBA biological aspect of ancestor; IDA direct assay; IEA electronic annotation

Genes annotated directly (1):
- Shal (Shaker cognate l): enables, IDA PMID:19463952; IBA; IEA

GO term: A-type (transient outward) potassium channel activity
Enables the transmembrane transfer of a potassium ion by an outwardly-rectifying voltage-gated channel that produces a transient outward current upon a step change in membrane potential.
Identifier: GO:0005250
Parent terms: is a outward rectifier potassium channel activity
